# PMC9382745-13048 2022 1014 MOESM1 ESM.xlsx-down A2780-3D-SP 1 vs-A2780-Unnamed 14

Organism: Homo sapiens
Source: Enrichr library Rummagene signatures
Set type: gene sets mined from supplementary tables of open-access papers
Resource: https://rummagene.com/

Labelled down (1771):
FBXL3, SUPT5H, YIPF1, FKBP1A, CCDC134, CCT8, ZZEF1, MYH9, PSEN2, CETN2, MCM3AP, CEP192, SLC22A23, TMEM258, SNX19, ENO2, NSUN2, SMARCAL1, METTL25, UNC5B, VDAC2, SLC35D4, MAP3K5, ATOX1, NOL12,
EIF3L, LARP4, FRMD4A, ZNF277, TC2N, TIMM10B, DTWD2, ANKRD44, TPTEP2-CSNK1E, CTDSPL2, HIPK2, SYN3, DOCK11, PTK2B, CWC22, XPO4, QRICH1, RNF216, ADCY7, RNF169, PRKG1, P2RX1, KLHL7, PLPP3, UBA52,
TANK, HELZ, ZNF169, CCNB1, NHLRC2, RBL1, BCAS3, NRL, LIG3, IST1, NTN4, WWOX, SMG6, SLC35E2A, SF3B1, ZDHHC21, SEC62, RPS19, LGALS3BP, LILRA4, ITPR2, SCUBE3, ALDH3A2, TMEM109, NPRL3,
NUP214, STIL, BICRAL, PPP1R12A, CELSR1, PDCD6IP, KLHL29, TTLL5, SEC24A, LILRA6, ABLIM1, ENPP1, NIPSNAP2, USO1, FBL, MRRF, DNAJA3, NAV1, DGKA, SARAF, XRN2, POLA2, RASGRF2, TAOK1, CRIM1,
SCAF11, NECTIN1, ATP8B4, HINFP, SPRED1, SNX13, DENND4A, PRRX1, SLC39A10, CAMK4, ZNF136, SYNC, SLC1A5, RNF24, LTBP4, STXBP5, DNAJC7, PRDM2, MLLT3, SYT16, EPB41L5, SLC44A2, KDM4B, ZFP57, PPP3CA,
ANKRD46, UNC5D, TPK1, POFUT1, ERCC1, PIGQ, PCMT1, BAIAP2, PRXL2B, TVP23B, KIAA1549, ZDHHC11, LDAH, MYOF, SNX9, AP1S3, SEMA4B, CTTNBP2, AAR2, ARHGEF4, ANKRD11, RPL34, HNRNPH1, MROH1, RASGRP1,
POM121B, FHIP2B, USP9Y, POT1, RBM39, KANSL1, FAM20B, RUVBL1, PHF3, VAT1L, RAB40C, ZNF639, WDFY3, RER1, BMPR1A, NRIP1, S100A16, METTL17, PHF11, SLC5A6, MGA, WDR37, CFAP70, TBP, SHROOM3,
ALMS1, TRAPPC10, CRY2, DICER1, PRDM11, XXYLT1, ZWILCH, TBC1D1, NUP98, B4GALT6, MED28, PCCA, NIPAL2, BLOC1S5, LMLN, LEPROTL1, MYO1E, IPO7, NUP93, GATAD2A, RNF126, SLC7A6, TRIM24, EEA1, LIMK1,
ACACA, NEMP1, POLN, EHMT1, MLX, SPIRE1, WDR49, DNAJC16, PARVB, TCF7L2, FAU, RPL18A, GRHL1, VPS13D, PDZD8, MLH3, SNX4, IL4R, DCUN1D3, NR5A2, SPIN1, DKC1, GSAP, STON1-GTF2A1L, KRT6B,
WDR70, BMP1, SRP68, MOB4, RRP12, PAG1, RBM34, TUBB3, NEK11, MGLL, XRCC5, S100PBP, CIT, GRIK5, GPATCH1, VPS35L, PSD3, NEURL4, SNX1, FANCD2, TNRC6B, KRT6A, CD109, NFRKB, VGLL3,
RIC1, PINK1, NXN, ZDHHC4, SLC39A8, NNMT, AXIN1, WAC, MAGEA2B, EXTL3, PCNX2, TMED4, SHTN1, PARP11, USP8, ADGRL2, PCNX1, GNB1, KCNH1, SLC9A8, POLL, CACNG7, TERF2IP, COG5, MICAL2,
AP1M2, PHRF1, NRF1, YTHDC2, FGFBP1, SHOC1, ANKRD12, MDFIC, FKBP7, LILRB2, ROR2, NAA25, LDLRAD4, BTBD9, RBM10, PPA2, KDM1B, POLR3E, RBM27, AZIN1, TIPARP, CREB3L2, URB1, DYNC2LI1, ENO1,
BMPR2, SLC30A7, EPB41L4A, ITGB2, CD59, DTD1, SH3RF3, PIF1, H3-5, NT5DC3, FHIP1B, ESYT2, FBXW11, ARL3, CCNY, PDS5B, WDR25, ZCCHC7, WIPI1, BSCL2, TVP23C-CDRT4, AXL, MRPS24, BNIP3L, MYO1A,
RNF114, CS, SLC4A4, CEP43, CCDC50, AP2B1, NOX4, DEPDC5, RAB40AL, ZHX3, NASP, ABHD3, IL21R, FAM169A, SCAMP4, CNOT9, WASHC2A, URB2, ABHD17B, TDRD12, EDEM1, SIM1, ECT2, CEMIP, LRRC49,
LPXN, ST6GAL1, SGK3, UNC13D, IQSEC1, USP45, BCAT1, CNOT11, CNTN4, CABLES1, IPO11, CTNNB1, DCTN2, EXOC4, EIF3K, COL5A1, TOX3, SARNP, ANKRD27, CCSER2, ZNF474, VPS11, DCLK1, ARMC2, ARPC1B,
ARID1A, RPL10A, SNTG1, VPS26C, ATP2B1, PKP4, ACER2, NAXD, AARS1, SHC2, CNKSR3, CPEB4, EIF4EBP2, TOM1L2, BRCA2, IGDCC4, RFWD3, VCAN, ASB3, TCTN2, NOC2L, CACNB4, ABCB6, CNIH3, PPP1R13L,
LILRA3, GNA12, WDR75, YEATS2, TMEM116, PHLDB2, MME, EIF4A3, IKZF2, PREB, UGGT1, ENOX1, PARVA, KDM2B, KMT2D, FARP1, PABPC1, GRM4, LMF1, CAPN2, QTGAL, DOP1B, ETNK1, STT3B, TET2,
MAGEA9B, SLC9D1, PSMB6, THUMPD1, PGS1, MTCH2, TMEM50A, TMCC1, RBM33, CORO2B, UCK2, RPL36, DOCK2, SPIDR, RASSF2, TMC6, NOLC1, CDK17, DNAI4, AGPS, PSMA5, SLC7A1, IL20RB, RPS21, TAF1L,
PTBP1, RAD51C, HERC1, TTC28, KDM3B, PDE8A, ZYG11A, STYXL1, CLHC1, ITGAV, DCBLD2, ATP1B3, ARFGAP2, COG2, COLEC12, TASP1, ARL6IP1, ZSWIM5, SCAP, DHDDS, OTUD4, PLXNA2, GPT2, RAB11FIP4, CD226,
ARHGAP29, FLNA, FBXO33, WASHC2C, TMEM259, CCDC15, VTA1, NID1, ACOX1, DYM, DOCK1, VPS18, DNAH8, VPS33B, TOP3A, ST3GAL3, DOCK6, XRCC3, LRRC41, BFAR, TRRAP, ANKHD1-EIF4EBP3, DGKI, SENP2, PAM,
GPC1, TRIP12, LCAT, PFKFB4, MPHOSPH10, CDC25A, PARPBP, NUP35, ORC5, HIRA, PNKP, TENT2, ATXN7L1, MAPK1, UBAP2, ATG7, GTF2E2, ANAPC1, ACVR2A, DYNC1LI1, WRNIP1, FAM151B, SYNGAP1, DCLK2, CLK1,
DNAAF9, IMMP1L, BRCA1, ITGB5, GPI, GPS2, SFMBT2, RPN2, RAB34, PSTPIP2, MYB, NAGPA, GANAB, AKAP10, TIPIN, PRKDC, MAGEA3, RGL3, PLXDC2, GABPB1, MOCOS, PIAS2, ASH2L, ZNF423, VPS13B,
SMC1A, EEF2, CYP20A1, CSNK1E, MAST2, COA3, HDGFL2, ANKMY2, ARAP1, TCF25, PPP1R21, ULK4, RPL27, FBXO4, DNAAF4, GADD45A, ARF4, TOMM20, AFAP1, ZNF250, ALG8, TMEM39B, ZNF124, AAAS, ATP9B,
SENP5, CYC1, TUBGCP4, ZNF382, PLK1, SAMD3, NCOA6, EFCAB8, AP1G1, SNTB2, ZNF670, MCM3, CARD6, TLE3, STON1, RHBDD1, RTN3, TMEM33, TBC1D14, TTC17, PABPC3, POM121C, MKNK1, GABRB3, REV1,
SERF2, GDAP2, PLXNB2, MESD, SYT6, IRAK3, TATDN3, CRIP1, ANKFY1, ADAMTS7, SELL, LRIG1, SETX, IFT46, NADK2, ZMYM2, KAT7, ITPKC, ABTB1, VDAC3, IGF2BP3, GON4L, RBM43, TULP2, RPS29,
ZNF800, POGZ, ITGB1BP2, STAT5A, SERAC1, GOLGA4, CEP104, SLC25A24, SNX29P2, KIF18A, PPM1H, MID2, SPTAN1, GPR143, PITRM1, GGT7, KCNK2, SDC2, WAPL, ALG1, CTSC, MASP1, LCMT1, TTLL1, DDX31,
NALF1, NNT, METTL3, FOXN3, SULT1A1, SULT1A3, LMO7, CCDC146, DLC1, HIVEP3, PIGU, TNRC6C, COL6A3, TMEM67, RNGTT, TBX19, TRIM2, TCF12, FGD6, RAPH1, PGD, ZMYM4, ILF2, POLE, CNN1,
RICTOR, LARP4B, ZBTB8A, FUT8, SPEN, SOX5, MAGEA4, PRKCB, SMARCC1, NARF, PREX2, SNU13, SRRM1, ALG13, ARHGEF18, ACER3, KIRREL3, SDAD1, SLC36A1, LAMA3, CDH23, TRAM1, LRRC43, MMP9, ACVR1,
ITGB4, GPR180, CD44, SLC38A10, SLC9A1, RCL1, LTBP1, MAP4K3, NDUFB11, RIPOR1, LRRC8A, COG6, RAPGEF2, PARN, SETD7, KAT6A, RAVER2, RIT1, ZFP62, MIB1, CSPP1, LRP8, MED30, CTAGE8, GCN1,
EXOSC10, TBC1D4, ECSCR, RPS2, SQSTM1, INTS9, TRPV1, RUNX2, RBPMS, FEM1C, TMEM128, NARS1, CAVIN1, ZNF292, CCNB1IP1, TP63, DENND1A, ZNF880, DENND11, KHDC4, UGT8, SELENOK, RRM1, ZC3H13, BACH2,
GABRE, RAB40A, ANKS3, P2RX4, STARD10, CNST, SSX2IP, WDR4, TLE1, KRT1, CTNNA2, WSB1, YBX1, COPB2, WARS1, IFITM3, MRPL47, CD52, SULT1A2, LPAR1, SMYD5, KIAA0319L, UTP4, NCOR1, INTS2,
HMGCS1, MCOLN2, NOPCHAP1, WDR44, MYBL2, CTAGE1, HDGF, PNRC1, ACSS2, DCLK3, DNAJC6, PAPPA, MBOAT1, CEP78, POC1B, PPP2R1A, SLC8B1, BUB1B, MCTP2, MRPS35, MDN1, PKNOX1, NDUFS8, AIG1, CAPN10,
ABCC4, SPG11, TMEM131L, TTL, UBE2D2, ATAD5, CTH, ZNF274, SLC29A2, TMTC1, XBP1, ANKRD13C, SMURF2, BLTP3A, INTS13, SKA3, MEA1, UBA2, NR4A3, LAMP1, OSBPL6, SP100, PAPSS1, IPCEF1, MYH3,
WNK1, AMBRA1, CCDC149, ATP2A2, LRRK2, CREB1, EP400, USP6, FANCC, HSPB1, DHX57, UBE2H, KRT19, SULT4A1, PCDH9, PARP2, FIBP, CUL7, CPLANE1, CEP57, ZFYVE26, CYP26B1, YES1, ZCCHC14, PPP1R7,
EFTUD2, MPHOSPH6, RNF168, RUNX1, SPOCK1, PIEZO2, USP54, YAP1, TMTC4, TAF2, GJB5, QTMAN, LPAR3, F3, PANK2, ATP11B, KLHDC4, HEATR5B, PLCB1, TRIO, TIAM2, GMDS, PLEKHA7, RRP7A, POM121,
TFEC, MIA2, MAST1, BLTP1, MEF2D, NINL, EML4, RCAN1, MAGEA8, MMS19, TMEM38B, NT5C3B, KIF22, RNFT2, RPTOR, MAN2B2, KCNH8, MSANTD3-TMEFF1, WDR48, XKRX, STAMBPL1, SIPA1L1, MIDN, KANSL1L, KBTBD2,
CDC40, HNRNPA1L2, RNF170, HECW1, ABHD12, SLC7A2, MTHFS, USP32, FAM168B, COX5B, EZR, AFF3, GLG1, UTP18, ZDHHC17, LRPPRC, ANKRD31, TGIF2, B2M, LPCAT1, SLC10A7, FOXP1, ZFHX3, ARID1B, MTOR,
ZNF334, SMIM8, LRWD1, AFF4, DCAF13, CDIN1, TRAF5, ZMYND11, KMT5B, SUSD1, PHLDB1, RPL39, DST, STARD7, L3MBTL4, NCOA4, NAA40, IDS, ABLIM3, PIK3CA, ARMC8, TUBB6, PTPRU, YAF2, RPL35A,
RAI14, EIF2B3, ARSG, DAPK1, FBN1, INO80, CFLAR, USP34, IQGAP3, PEA15, MED24, TASOR2, ADAMTS12, IFNAR2, ZNF212, S1PR2, MCFD2, GJA1, SLC17A5, ZNF512, PRPF3, ELP2, PBLD, SETD5, RPS4X,
SLC25A17, ZNF362, BUD13, EFCAB11, PRKAR2A, WIPF1, SOAT1, EPHB4, GSTP1, NEK4, GCH1, HMMR, AGO2, MAPK4, NSD1, NCEH1, NOD1, ILKAP, PDCD10, RGS12, ANLN, AGO3, HSPB6, CCL24, CDYL,
AP1B1, HIP1, PPM1B, PEX1, FAM107B, NFIB, CFAP54, NRXN1, INTS6L, MAP3K13, SS18L2, FBXL13, HNRNPA1L3, ZNF706, EXOC6B, RANBP2, SPPL3, EVL, NDUFAF6, CASP8AP2, MBNL2, TOR3A, GRIN2D, WSB2, UAP1,
OPTN, PRRC2C, TDP1, SACS, GRK5, UNG, LONP2, ZNF521, INPP5D, PPP2R3C, SFXN5, PCCB, MPZL1, PTPRS, LNPEP, NR3C1, KMT2A, QSOX1, ATP8A2, MYO16, KPNB1, NAV2, GRHPR, PPP2R5A, MAD1L1,
PCGF6, ANO5, TMEM245, MPPED2, PXYLP1, CCDC125, ATP5PO, RPL29, EPS15, NCOA3, NRG1, NUP160, PDE4D, ATP9A, GRB10, BIRC6, SERINC3, MAGEA1, TMEM39A, KIAA1549L, LAMA5, CPNE1, ARMH3, SERINC2, ATP6V0A1,
PRELID2, ZNF398, NUSAP1, ASPH, ARHGAP1, MPP1, SULF2, APEH, SP140L, CBFA2T2, ATP5MC1, GAB3, RASSF8, CCNI, SLC4A1AP, ABCA3, GPR137B, ARHGEF10, TRAM2, CA13, CCDC91, GARIN1A, ARVCF, SERGEF, NAA38,
ITPRID2, STK35, EIF3B, PSMB3, AFF2, DNAAF11, TP53I11, TTC7B, KNTC1, WDR59, NSDHL, APPBP2, CNIH4, POPDC1, ANXA2, GLT1D1, RRP7BP, CSRP1, SSH2, TUBA1A, PHIP, ZFR, VAC14, TMEM232, MSH6,
SYMPK, KATNA1, ADAMTS9, TMTC2, PTPN14, UBE2F, TIMP1, PRRC2B, CIB2, WDR41, ATXN1, ATPAF1, APOOL, PRP4K, UBE2E3, NAT14, MALT1, RPS3A, NOM1, MTERF1, FBXO7, RAPGEF1, ERMARD, FAM53B, SH3BGRL3,
SLC25A25, XKR6, HSBP1, EIF2S2, UNC119B, UBAP2L, GAS2, HEATR5A, OOSP1, LYPLAL1, SFI1, MON2, PI4K2B, ALG1L2, NHS, PRRC2A, H2BC13, SUGP1, DYNC1LI2, SAP130, DENND2B, CNOT2, RELN, TENT5A, GAB1,
CASTOR2, ANKLE2, INTS3, SLC38A7, NUP188, CDCA7, FN1, FASN, LDLR, FANCI, ADAMTSL5, PPARG, ELP3, ADAMTS19, ADAM9, S100A11, PAIP2, PDGFRA, RLF, MAN1B1, MOCS1, DIAPH3, ADGRA3, IRF1, ABHD2,
RPA2, UBE4B, DIS3L2, SEC22A, KRIT1, PTER, CLSPN, NSMCE2, PI4K2A, SLC35F2, RARS2, UBE2Q2, LY6G5B, ERCC2, LILRA2, H3-3A, ACTN2, STK40, EZH1, FOXK2, ETHE1, BRIP1, SELENOI, GPR75-ASB3, VAMP3,
DDX41, NR6A1, PSPH, MBOAT2, UBAP1, MAGEA6, TDG, DENND2D, SDC4, DRAM1, ANK2, LARP7, AP4S1, YY1, ERI3, GRAMD1B, TMEFF1, POC5, SCAMP1, LCLAT1, PDE9A, DDX5, OPHN1, CSNK1G1, ACOT11,
FAN1, CEP76, TRAK1, SLC25A16, DDX21, XPO7, PUM1, RNF149, BANP, CASTOR3P, AHCYL2, CERS5, SUPV3L1, ABCC1, IL6R, THADA, MTA3, FANCM, EED, INSYN2A, RAPGEF5, VEZT, RFX8, KRT6C, SCARA3,
ANAPC7, SHC3, GINM1, KCTD3, ENOX2, ATF7IP, HTT, NUP155, SP140, MSR1, EPG5, UBR1, DDX3Y, RPS6KA3, YBX3, EPHB2, SCML2, ZNF217, RNF123, CDS1, HNRNPA1, CHAF1B, USP13, NCAPH, PGAM5,
RNF144A, PHF14, NAV3, TMEM63A, MVB12B, EHD4, SMPDL3B, CFAP251, DONSON, SEC31A, ACTN4, RFX3, TRIM45, TM9SF4, HSPA5, ATG5, PIAS1, EPHB6, APBB2, TANC1, CRPPA, LILRB1, ZMIZ1, AP2S1, FRAS1,
PTPRF, CYTH1, SNX2, SYTL5, CTAGE9, LIN54, DGKD, DOCK7, PDE1C, IGF2BP2, IQCK, TBC1D8, GPAT4, RGS20, PCNX4, NEK7, RNF213, THOP1, BIRC3, ZNF407, ROR1, CAMTA1, SNRNP200, THSD4, ANXA2P2,
TM7SF3, NBAS, SNX29, AP3D1, BRF1, ADARB1, YY1AP1, ATP5F1A, MAGEA10, UGGT2, PLCL2, FAM193B, ATP11C, PFKP, FAM135A, ATP6V0B, GFM1, AGGF1, PTPRM, KCTD20, CACNA1C, LGALS1, BAIAP2L1, SLC38A9, TMEM50B,
XPO6, INTU, ZC3H7A, LAMTOR1, GLUL, CDC42BPB, COG4, ST6GAL2, SLBP, ATP8B1, HBE1, SARS2, LCORL, DAZAP1, MMP16, SPOP, CEP95, BCL11B, HLCS, DOCK5, CNOT1, TIAL1, PKP1, DYNC2H1, PUM3,
SLC35E2B, CCDC126, RUFY1, MAP2K2, ZNF516, LIMS1, MAGEA2, DIP2C, LEPR, DNM1, CDHR5, COP1, TANC2, NPM1, PRKAR1B, CHSY1, DNAI3, RPS9, CACHD1, POLE2, VDAC1, SHMT1, GATAD2B, SWT1, SLC26A11,
MYBBP1A, ARHGEF28, FSIP1, RTEL1, EEF2K, NSD2, KIAA1328, ETF1, SPECC1L, MAP3K9, SAE1, GANC, VAV3, FARP2, ITPR3, LETMD1, CTPS1, TBC1D19, MYO9B, ASH1L, PLEKHG1, HM13, SMN2, HSD17B12, ZCCHC4,
AMFR, BABAM2, SLC38A2, AKAP13, ATE1, TMEM147, AP2M1, GINS2, LRCH2, MC1R, ADAT1, SLC30A5, MED16, NCKAP1, ETS1, NPHP4, COL8A1, UST, EIF3I, PECR, LILRB5, WASHC4, DNHD1, EIF4G3, NQO2,
TNFRSF11A, SMARCB1, PCSK5, RNF19B, CD300LB, MRPL38, KIF16B, PIP5K1C, UMPS, ANKRD28, FAM177A1, EML5, IFITM1, USP43, CTAGE6, DTNA, TRAPPC8, RRBP1, CREM, SLC30A6, AP3B1, ACAP2, PTDSS1, ATF6, CINP,
AFTPH, ADCY2, RNF10, USP22, CATSPERD, SVEP1, INO80C, CCT6A, ANKHD1, DTL, PIWIL4, JMJD1C, PTPN22, ZDHHC11B, DYNC2I1, RUFY2, RASA2, PCID2, RTTN, SLC7A8, COL6A1, XYLT1, SUPT3H, VASH2, ARHGAP18,
ARHGAP26, FGFR1, EFEMP1, CDK14, ACSS3, SHKBP1, CEP112, SLC26A7, ANO6, DCPH1, FAM120B, SDHC, MTO1, APBB1IP, RIF1, CLSTN3, ASPHD1, ERCC6L2, HCFC1, NR3C2, ASPSCR1, HSD17B10, MAML3, EHD2, GRAMD4,
GRN, AASS, EIF2AK4, GAS7, EYA3, AFMID, PDCD2L, KCNQ5, DENND3, NUP210L, EP300, KAT6B, TOMM6, DCTN3, PPL, ABCB10, RBMS3, TRIR, TSC2, HDAC11, STT3A, MAP4K1, ATP6V1C1, MIER1, SORT1,
CNOT10, FIP1L1, CAT, DHX34, PLPP1, RALGAPB, ARHGAP11A, DBNL, COX8A, PPP6R3, SCMH1, ATP1A1, RHOG, PDE3A, CREB5, LFNG, METTL9, EPB41, MRTFA, FLNB, ARHGAP32, CARHSP1, ODR4, PSD2, TGFBR1,
USP53, RSL1D1, SYCP2L, ABHD6, MINDY4, MICU3, SLC71A1, FKBP1C, NIPA1, PIGL, SPAG9, MAGEA12, TRAP1, GABPB2, COL6A2, SIL1, IGSF1, ZNF618, KATNIP, DDX27, NEK6, MLLT10, MAGEA9, HACL1, ARAP2,
TXNL4B, DRG2, PLCG2, VWF, ZDHHC15, SNX14, KIAA0930, DDR2, GART, LARGE1, TENM3, MAGEA11, RAB40B, GALNT17, ESPL1, TULP4, ITPK1, TMTC3, STXBP1, LAPTM4B, LRP4, HPS3, ZFC3H1, TPX2, RMC1,
PAN3, ZC3H4, NUP153, SORBS1, AFF1, ZC3HAV1, RSRP1, COG1, VPS53, ARPC2, ATR, TSG101, CEP135, SEC13, ABCA13, TFRC, ACOT8, UBE3D, RBBP7, TAF1, SMAGP, KRT8, YIF1A, HSPG2, TNFRSF19,
TSPAN12, ANKRD13A, SLAIN1, GCSH, SGPP2, SLC8A1, AIMP1, C8orf44-SGK3, NADSYN1, PEX13, FANCA, TUBA1C, PLCE1, IL12RB2, SPRR1B, PHF20, SLC37A3, AGTPBP1, SATB2, MAPDA, LILRA1, CCNF, RALGPS1, TMC7, RPS6KB1,
DCAF1, FLOT2, KCNJ6, IFT122, HGD, SCNM1, SULT1A4, WDR62, UNC79, APLF, SPG21, USP4, SLC39A9, ACP6, FAM216A, MIER2, NMRAL1, CNNM2, PITPNA, TRPV3, BLTP2, CTAGE4, KIZ, ALDH18A1, SPECC1,
FAM53A, POLR2G, NDUFS3, SMN1, ANXA4, BMP2K, FOCAD, RCBTB1, SS18L1, TVP23C, PIP4P2, GADD45GIP1, NUP107, PRIM2, CTAGE15, NELFA, TM2D1, ARFGEF3, AREL1, STX17, CARF, MPP3, BRIX1, MYPN, BAZ1A,
WWTR1, CCNC, UROS, MTF2, RACK1, ITGA1, SBNO1, BCL7A, DHRS3, EEIG1, FAM120A, GK5, CYFIP1, CACNA1E, EPHA3, PPP6R1, SLC25A36, ME1, LMBR1, POLH, ERP44

Study: PMC9382745
